# MBD4 (part 3 of 3)

Organism: Homo sapiens
Source: Harmonizome dataset ENCODE Transcription Factor Targets
Set type: transcription factor
Association: target gene-transcription factor associations by binding of transcription factor near transcription start site of gene
Measurement: transcription factor DNA-binding by ChIP-seq

methyl-CpG binding domain protein 4. The protein encoded by this gene is a member of a family of nuclear proteins related by the presence of a methyl-CpG binding domain (MBD). These proteins are capable of binding specifically to methylated DNA, and some members can also repress transcription from methylated gene promoters. This protein contains an MBD domain at the N-terminus that functions both in binding to methylated DNA and in protein interactions and a C-terminal mismatch-specific glycosylase domain that is involved in DNA repair. Alternatively spliced transcript variants encoding multiple isoforms have been observed for this gene. [provided by RefSeq, Jan 2013] (NCBI Entrez Gene Database, 8930)

Genes, continued:
RBM12B, RBM12B-AS1, RBM14, RBM14-RBM4, RBM15, RBM15B, RBM17, RBM22, RBM25, RBM26, RBM26-AS1, RBM28, RBM3, RBM33, RBM34, RBM39, RBM4, RBM45, RBM48, RBM4B, RBM5, RBM7, RBM8A, RBMS1, RBP4,
RBP5, RBPJ, RBPJL, RBSN, RC3H2, RCBTB1, RCC1, RCCD1, RCE1, RCHY1, RCOR1, RCOR3, RDH10, RDH11, RDH14, RDX, RECQL, RECQL5, REEP3, REPIN1, REPS1, RETREG2, RETREG3, RETSAT, REV1,
REV3L, REX1BD, REXO1, REXO4, RFC1, RFC2, RFC4, RFESD, RFK, RFWD3, RFX3, RFX7, RFXANK, RGL2, RGS2, RGS5, RHBDD1, RHBG, RHOA, RHOB, RHOF, RHOG, RHOQ, RIC8A, RIC8B,
RIDA, RIF1, RIGI, RILP, RILPL1, RIMOC1, RIN1, RIN2, RINT1, RIOK1, RIOK2, RIOX2, RIPK4, RIPOR1, RIPOR3, RIT1, RLIG1, RMDN1, RMDN3, RMI1, RMND1, RMP64, RMRP, RNASE4, RNASE7,
RNASEH1, RNASEH2C, RNASET2, RNF103, RNF114, RNF121, RNF123, RNF125, RNF126, RNF130, RNF139, RNF144B, RNF145, RNF146, RNF149, RNF170, RNF181, RNF185, RNF19A, RNF213, RNF216, RNF25, RNF31, RNF39, RNF43,
RNF44, RNF5P1, RNF6, RNF8, RNFT1, RNGTT, RNPC3, RNPS1, RNU11, RNU12, RNU4ATAC, RNU6ATAC, RO60, ROCK2, ROMO1, RPA2, RPAIN, RPE, RPF2, RPGRIP1L, RPH3AL, RPIA, RPL10, RPL10A, RPL11,
RPL12, RPL13, RPL13A, RPL13AP5, RPL14, RPL15, RPL17, RPL17-C18orf32, RPL18, RPL18A, RPL19, RPL21, RPL21P28, RPL22L1, RPL23, RPL23A, RPL24, RPL26, RPL26L1, RPL27, RPL27A, RPL28, RPL29, RPL3, RPL30,
RPL31, RPL32, RPL32P3, RPL34, RPL35, RPL35A, RPL36, RPL36A, RPL36A-HNRNPH2, RPL36AL, RPL37, RPL37A, RPL38, RPL4, RPL41, RPL5, RPL6, RPL7, RPL7A, RPL7L1, RPL9, RPLP0, RPLP1, RPLP2, RPN2,
RPP38, RPP38-DT, RPP40, RPPH1, RPRD1B, RPRD2, RPS10, RPS10-NUDT3, RPS11, RPS12, RPS13, RPS14, RPS15, RPS15A, RPS16, RPS19, RPS2, RPS20, RPS21, RPS23, RPS24, RPS25, RPS26, RPS27, RPS27A,
RPS27L, RPS28, RPS29, RPS3, RPS3A, RPS6, RPS6KA3, RPS6KB1, RPS6KC1, RPS7, RPS8, RPS9, RPSA, RPTOR, RPUSD3, RPUSD4, RRAGA, RRAS, RRBP1, RREB1, RRM1, RRM2, RRN3, RRN3P3, RRP15,
RRP1B, RRP36, RRP7A, RRP8, RRP9, RRS1, RSAD1, RSBN1L, RSF1, RSL1D1, RSL24D1, RSPH3, RSPH6A, RSRC2, RSRP1, RSU1, RTBDN, RTEL1, RTEL1-TNFRSF6B, RTF2, RTKN, RTL10, RTN4, RTTN, RUNDC1,
RUSC1-AS1, RUSF1, RUVBL1, RWDD1, RWDD2B, RWDD3, RXFP4, S100A1, S100A13, S100P, S100PBP, SAA4, SAAL1, SACK1D, SACK1G, SACM1L, SAMD10, SAMHD1, SAMM50, SAMTOR, SANBR, SAP130, SAP30BP, SAR1A, SAR1B,
SARAF, SARDH, SARM1, SART1, SASH1, SASS6, SAT1, SAV1, SAXO2, SAYSD1, SBDS, SBF2, SCAF1, SCAF11, SCAF4, SCAF8, SCAMP3, SCAMP4, SCAND1, SCAND3, SCARB1, SCARNA16, SCARNA17, SCARNA2, SCARNA27,
SCCPDH, SCD, SCFD1, SCFD2, SCGB1C1, SCLY, SCMH1, SCN9A, SCNM1, SCO2, SCRIB, SCRN1, SCRN2, SCRN3, SCYL3, SDAD1, SDC1, SDC2, SDCBP2, SDCCAG8, SDE2, SDF4, SDHAF1, SDHAF3, SDHAF4,
SDHAP3, SDHC, SDHD, SDR39U1, SEC11A, SEC13, SEC14L1, SEC14L4, SEC14L5, SEC16A, SEC22B, SEC23A, SEC23B, SEC23IP, SEC24A, SEC24C, SEC31A, SEC61B, SEC62, SEC63, SECISBP2, SECISBP2L, SEH1L, SELENOF, SELENOH,
SELENOI, SELENOK, SELENOP, SELENOT, SELENOW, SEM1, SEMA4C, SEMA4F, SEMA4G, SENP1, SENP3, SENP3-EIF4A1, SENP5, SENP6, SENP7, SEPHS2, SEPSECS, SEPTIN10, SEPTIN2, SEPTIN7P2, SEPTIN9, SERAC1, SERBP1, SERINC1, SERINC3,
SERINC5, SERP1, SERPINA10, SERPINA11, SERPINA5, SERPINA6, SERPINB1, SERPINB6, SERPIND1, SERPINE1, SERPINF1, SERPINF2, SERPINH1, SERPINI1, SERTAD2, SESN1, SESTD1, SETD1A, SETD1B, SETD3, SETD5, SETD6, SETD9, SETDB1, SETDB2,
SF3A2, SF3A3, SF3B1, SF3B2, SF3B3, SF3B4, SF3B5, SF3B6, SFPQ, SFR1, SFT2D1, SFT2D2, SFT2D3, SFXN4, SFXN5, SGCE, SGF29, SGK2, SGMS1, SGO2, SGSM2, SGTA, SH2B1, SH2D5, SH3BP5L,
SH3GL1, SH3GLB1, SH3PXD2A, SH3TC1, SH3YL1, SHARPIN, SHC1, SHF, SHLD1, SHLD2, SHMT1, SHOC2, SHPRH, SHROOM1, SIAH1, SIAH2, SIGMAR1, SIK2, SIK3, SIKE1, SIL1, SIN3A, SINHCAF, SIPA1, SIRAL1,
SIRT1, SIRT3, SIRT4, SIRT5, SIRT6, SIVA1, SIX4, SIX5, SKA2, SKAP2, SKIC3, SKIDA1, SKP1, SLAIN2, SLBP, SLC11A2, SLC12A9, SLC13A3, SLC13A5, SLC16A1, SLC16A13, SLC16A3, SLC16A5, SLC16A6, SLC17A1,
SLC17A2, SLC17A9, SLC19A2, SLC1A5, SLC20A1, SLC20A2, SLC22A3, SLC22A31, SLC22A4, SLC22A5, SLC22A9, SLC25A1, SLC25A10, SLC25A12, SLC25A13, SLC25A16, SLC25A19, SLC25A20, SLC25A21, SLC25A23, SLC25A28, SLC25A32, SLC25A33, SLC25A36, SLC25A4,
SLC25A40, SLC25A42, SLC25A45, SLC25A51, SLC25A6, SLC26A1, SLC27A4, SLC28A1, SLC2A10, SLC2A2, SLC2A4RG, SLC2A8, SLC30A1, SLC30A10, SLC30A4, SLC30A5, SLC30A6, SLC30A7, SLC31A1, SLC33A1, SLC33A2, SLC34A3, SLC35A3, SLC35A5, SLC35B1,
SLC35B2, SLC35B3, SLC35D1, SLC35D2, SLC35E1, SLC35E3, SLC35F5, SLC35H1, SLC37A4, SLC38A1, SLC38A12, SLC38A2, SLC38A6, SLC38A7, SLC39A1, SLC39A10, SLC39A11, SLC39A13, SLC39A14, SLC39A3, SLC39A4, SLC39A5, SLC39A6, SLC39A9, SLC3A2,
SLC40A1, SLC43A2, SLC44A1, SLC45A4, SLC49A4, SLC4A1AP, SLC4A2, SLC4A3, SLC50A1, SLC51A, SLC51B, SLC5A6, SLC60A2, SLC66A3, SLC67A2, SLC6A9, SLC7A11, SLC7A2, SLC7A5, SLC7A5P2, SLC7A6, SLC7A6OS, SLC8B1, SLC9A1, SLC9A8,
SLC9B1, SLC9B2, SLCO2A1, SLCO4A1, SLF2, SLMAP, SLTM, SLU7, SLX4IP, SLX9, SMAD2, SMAD3, SMAP2, SMARCA1, SMARCA4, SMARCA5, SMARCAD1, SMARCAL1, SMARCB1, SMARCC1, SMARCC2, SMARCD2, SMARCE1, SMC2, SMC3,
SMC4, SMC5, SMC6, SMDT1, SMG1, SMG5, SMG7, SMG7-AS1, SMG8, SMG9, SMIM13, SMIM14, SMIM15, SMIM26, SMIM3, SMIM5, SMPDL3A, SMTN, SMU1, SMYD2, SMYD5, SNAI1, SNAP23, SNAP47, SNAPC2,
SNAPC3, SNAPC4, SNAPC5, SND1, SNF8, SNHG1, SNHG11, SNHG12, SNHG20, SNHG29, SNHG3, SNHG32, SNHG4, SNHG5, SNHG6, SNHG7, SNHG8, SNHG9, SNIP1, SNORA1, SNORA10, SNORA13, SNORA14B, SNORA15, SNORA16A,
SNORA17A, SNORA17B, SNORA18, SNORA20, SNORA21, SNORA24, SNORA25, SNORA26, SNORA31, SNORA32, SNORA33, SNORA3A, SNORA3B, SNORA4, SNORA40, SNORA41, SNORA44, SNORA48, SNORA50C, SNORA51, SNORA52, SNORA55, SNORA57, SNORA6, SNORA61,
SNORA63, SNORA64, SNORA67, SNORA70, SNORA71D, SNORA71E, SNORA74A, SNORA78, SNORA7A, SNORA8, SNORA80B, SNORA81, SNORA84, SNORC, SNORD10, SNORD100, SNORD101, SNORD104, SNORD110, SNORD12, SNORD12B, SNORD12C, SNORD139, SNORD15A, SNORD16,
SNORD17, SNORD18A, SNORD1C, SNORD2, SNORD22, SNORD24, SNORD25, SNORD26, SNORD27, SNORD28, SNORD29, SNORD30, SNORD31, SNORD32A, SNORD33, SNORD34, SNORD35A, SNORD35B, SNORD36A, SNORD36B, SNORD36C, SNORD42A, SNORD42B, SNORD43, SNORD44,
SNORD45A, SNORD45C, SNORD46, SNORD47, SNORD48, SNORD49A, SNORD49B, SNORD4B, SNORD5, SNORD50A, SNORD50B, SNORD51, SNORD52, SNORD54, SNORD55, SNORD56, SNORD57, SNORD58A, SNORD58B, SNORD58C, SNORD59A, SNORD6, SNORD60, SNORD65, SNORD68,
SNORD73A, SNORD74, SNORD75, SNORD76, SNORD77, SNORD78, SNORD79, SNORD80, SNORD81, SNORD82, SNORD83A, SNORD86, SNORD87, SNORD93, SNORD95, SNORD99, SNRNP200, SNRNP27, SNRNP35, SNRNP48, SNRNP70, SNRPA, SNRPA1, SNRPB, SNRPB2,
SNRPC, SNRPD1, SNRPD2, SNRPD3, SNRPE, SNRPF, SNRPG, SNTB1, SNTB2, SNU13, SNUPN, SNX1, SNX14, SNX15, SNX16, SNX17, SNX21, SNX29, SNX3, SNX30, SNX5, SNX6, SOAT1, SOAT2, SOCS1,
SOCS3, SOCS5, SOCS7, SOD2, SORBS3, SOS1, SOST, SOWAHC, SOX12, SOX13, SOX18, SOX9, SP100, SP110, SP140L, SP2, SP3, SP4, SP5, SPAG16, SPAG4, SPAG7, SPAG9, SPAST, SPATA17,
SPATA2, SPATA20, SPATA2L, SPATA33, SPATS2L, SPCS1, SPCS3, SPECC1L, SPEF1, SPEF2, SPEN, SPEN-AS1, SPG11, SPG7, SPHK1, SPHK2, SPICE1, SPIRE2, SPNS1, SPOP, SPOPL, SPOUT1, SPPL2A, SPR, SPRED1,
SPRED2, SPRTN, SPRY1, SPRY4, SPRYD4, SPRYD7, SPSB2, SPTBN1, SPTSSA, SPTY2D1, SQSTM1, SRA1, SRARP, SRC, SRCAP, SRCIN1, SREBF1, SREBF2, SREK1, SREK1IP1, SRF, SRFBP1, SRI, SRP19, SRP54,
SRP68, SRP72, SRP9, SRPK1, SRPRB, SRRM1, SRRM2, SRRT, SRSF1, SRSF10, SRSF11, SRSF2, SRSF3, SRSF5, SRSF6, SRSF7, SRSF9, SRXN1, SS18L1, SSB, SSBP1, SSBP3, SSC4D, SSNA1, SSR1,
SSR3, SSRP1, SSUH2, ST20, ST20-AS1, ST20-MTHFS, ST3GAL2, ST3GAL3, ST3GAL6, ST6GAL1, ST7, ST7-AS1, ST7-OT4, ST7L, STAG1, STAG3L4, STAM, STAM2, STAMBP, STARD10, STARD3, STARD4, STARD7, STARD9, STAT1,
STAT2, STAT3, STAT5B, STAT6, STC2, STEAP2, STIL, STIP1, STK11IP, STK16, STK25, STK3, STK35, STK36, STK38, STK38L, STK39, STK4, STK40, STKLD1, STMP1, STN1, STOML2, STRA13, STRADA,
STRADB, STRAP, STRN, STRN3, STT3A, STT3B, STUB1, STX10, STX16, STX16-NPEPL1, STX18, STX2, STX3, STX4, STXBP2, STXBP4, STXBP5, STYX, STYXL1, SUB1, SUCLG1, SUDS3, SUFU, SUGCT, SUGP1,
SUGP2, SUGT1, SULT1A2, SULT1C4, SULT2A1, SUMF1, SUMF2, SUMO1, SUN5, SUOX, SUPT16H, SUPT3H, SUPT4H1, SUPT5H, SUPT7L, SUPV3L1, SURF4, SURF6, SWI5, SWSAP1, SYMPK, SYNCRIP, SYNE4, SYNGAP1, SYNJ2,
SYNM, SYNRG, SYPL1, SYS1, SYS1-DBNDD2, SYVN1, SZRD1, TAB2, TACO1, TADA1, TADA2A, TAF10, TAF11, TAF12, TAF13, TAF15, TAF1B, TAF1C, TAF1D, TAF2, TAF3, TAF4, TAF5, TAF6L, TAF7,
TAF8, TAF9, TAF9B, TAMM41, TANGO6, TAOK2, TAOK3, TAPBPL, TARBP2, TARS1, TARS2, TAS1R1, TASOR2, TATDN2, TATDN3, TAX1BP3, TBC1D12, TBC1D15, TBC1D17, TBC1D19, TBC1D22A, TBC1D23, TBC1D5, TBC1D7, TBC1D8,
TBC1D9, TBCB, TBCC, TBCD, TBCE, TBCK, TBK1, TBL1X, TBL1XR1, TBL3, TBP, TBPL1, TBX2, TBX3, TBX6, TCAF1, TCAIM, TCEA2, TCEA3, TCEANC2, TCERG1, TCF12, TCF25, TCF7L2, TCFL5,
TCHP, TCIM, TCIRG1, TCP1, TCP11L1, TCTA, TDG, TDP2, TDRD3, TDRD7, TEAD4, TECR, TEDC1, TEDC2, TEFM, TEKTIP1, TELO2, TEN1, TEN1-CDK3, TENT2, TENT4A, TENT4B, TENT5A, TERF2, TERF2IP,
TESK1, TEX14, TEX2, TF, TFAM, TFAP4, TFB1M, TFB2M, TFCP2, TFEB, TFG, TFPI, TFPT, TFRC, TGFA, TGFBR2, TGIF2, TGIF2-RAB5IF, TGOLN2, TGS1, THADA, THAP1, THAP11, THAP12, THAP2,
THAP4, THAP5, THAP6, THAP7, THAP7-AS1, THAP9, THNSL1, THOC1, THOC2, THOC5, THOC6, THOP1, THPO, THRAP3, THRB, THSD1P1, THUMPD1, THUMPD2, THUMPD3, TIA1, TIAL1, TIGD1, TIGD2, TIGD3, TIGD4,
TIGD6, TIMCC, TIMELESS, TIMM10, TIMM13, TIMM17A, TIMM22, TIMM29, TIMM44, TIMM50, TIMM8B, TIMM9, TIMMDC1, TINAG, TINF2, TIPARP, TIPARP-AS1, TIPIN, TJP2, TK1, TK2, TLCD1, TLCD3B, TLDC2, TLE1,
TLE3, TLL2, TLNRD1, TM2D1, TM2D3, TM4SF1, TM4SF5, TM7SF2, TM9SF1, TM9SF2, TM9SF4, TMA16, TMA7, TMBIM1, TMBIM4, TMBIM6, TMC6, TMC7, TMC8, TMCO1, TMCO6, TMED1, TMED2, TMED4, TMED5,
TMED7, TMED7-TICAM2, TMEM101, TMEM106A, TMEM106B, TMEM115, TMEM116, TMEM120A, TMEM123, TMEM126A, TMEM127, TMEM131, TMEM135, TMEM138, TMEM139, TMEM140, TMEM141, TMEM144, TMEM14A, TMEM14B, TMEM14C, TMEM150A, TMEM167A, TMEM167B, TMEM169,
TMEM170A, TMEM177, TMEM179B, TMEM18, TMEM181, TMEM183A, TMEM183BP, TMEM184C, TMEM186, TMEM192, TMEM198, TMEM198B, TMEM208, TMEM212, TMEM214, TMEM216, TMEM219, TMEM222, TMEM223, TMEM230, TMEM234, TMEM237, TMEM238, TMEM242, TMEM248,
TMEM256, TMEM256-PLSCR3, TMEM258, TMEM259, TMEM260, TMEM267, TMEM268, TMEM37, TMEM39A, TMEM41A, TMEM41B, TMEM43, TMEM51, TMEM51-AS1, TMEM59, TMEM60, TMEM63B, TMEM68, TMEM69, TMEM79, TMEM87A, TMEM87B, TMEM94, TMEM97, TMEM9B,
TMF1, TMPO, TMSB10, TMT1B, TMUB2, TMX3, TMX4, TNFAIP3, TNFAIP8, TNFRSF10B, TNFRSF10D, TNFRSF12A, TNFRSF14, TNFRSF19, TNFRSF21, TNFRSF6B, TNFSF14, TNKS2, TNPO2, TNPO3, TNRC18, TNS1, TNS2, TNS3, TOB1,
TOB2, TOB2P1, TOGARAM1, TOLLIP, TOM1, TOM1L1, TOMM20, TOMM20L, TOMM22, TOMM34, TOMM40, TOMM40L, TOMM5, TOMM6, TOMM7, TOMM70, TONSL, TOP1, TOP1MT, TOP2A, TOP3B, TOPORS, TOR1A, TOR1AIP1, TOR1AIP2,
TOR3A, TOX3, TOX4, TP53, TP53BP2, TP53I3, TP53INP2, TP53RK, TP53TG1, TPD52L2, TPGS1, TPI1, TPI1P2, TPK1, TPR, TPRA1, TPRKB, TPRN, TPST2, TPT1, TPX2, TRA2A, TRA2B, TRADD, TRAF3IP2,
TRAF3IP2-AS1, TRAF4, TRAF6, TRAF7, TRAFD1, TRAK2, TRAM1, TRAM2, TRAPPC12, TRAPPC13, TRAPPC4, TRAPPC6B, TRAPPC8, TRIAP1, TRIB1, TRIB3, TRIM13, TRIM15, TRIM23, TRIM24, TRIM25, TRIM32, TRIM33, TRIM37, TRIM4,
TRIM41, TRIM44, TRIM46, TRIM47, TRIM52, TRIM65, TRIM7, TRIM71, TRIM8, TRIP10, TRIP11, TRIP12, TRIP4, TRIQK, TRMO, TRMT1, TRMT10A, TRMT10C, TRMT11, TRMT112, TRMT13, TRMT2A, TRMT44, TRMT5, TRMT6,
TRMT61B, TRMU, TRNP1, TROAP, TRPC4AP, TRPM7, TRPT1, TRPV2, TRRAP, TRUB2, TSACC, TSC2, TSEN15, TSEN2, TSEN54, TSFM, TSG101, TSGA10, TSHZ1, TSKU, TSLIG1, TSLIG2, TSLIG3A, TSLIG3B, TSN,
TSNAX, TSNAX-DISC1, TSPAN31, TSPAN4, TSPEAR-AS2, TSPO2, TSPYL4, TSR1, TSR3, TSSC4, TSSK6, TSTD2, TTC13, TTC14, TTC17, TTC19, TTC21B, TTC23L, TTC27, TTC31, TTC32, TTC33, TTC4, TTC41P, TTC5,
TTC7A, TTC8, TTC9C, TTF2, TTI1, TTI2, TTLL12, TTLL13, TTLL4, TTPAL, TUBA1B, TUBB2A, TUBB3, TUBB4B, TUBD1, TUBG1, TUBG2, TUBGCP3, TUBGCP4, TUBGCP5, TUFM, TUFT1, TUG1, TULP3, TUT1,
TVP23B, TWF2, TWNK, TXLNA, TXN, TXN2, TXNDC11, TXNDC12, TXNDC15, TXNDC16, TXNDC17, TXNDC5, TXNDC9, TXNIP, TXNL1, TXNL4B, TYMP, TYMS, TYMSOS, TYSND1, TYW1, TYW3, TYW5, U2AF1, U2AF2,
U2SURP, UAP1, UBA2, UBA52, UBA6, UBAP1, UBAP2, UBAP2L, UBB, UBC, UBE2B, UBE2D2, UBE2D3, UBE2D4, UBE2E3, UBE2G2, UBE2H, UBE2K, UBE2L6, UBE2M, UBE2Q1, UBE2Q2P1, UBE2R2, UBE2T, UBE2V2,
UBE2W, UBE2Z, UBE3B, UBE3D, UBFD1, UBL5, UBL7, UBN2, UBOX5, UBP1, UBQLN1, UBQLN4, UBR2, UBR3, UBR4, UBR5, UBTD1, UBTF, UBXN1, UBXN2A, UBXN4, UCHL3, UCHL5, UCKL1, UCP2,
UEVLD, UFC1, UFSP1, UFSP2, UGDH, UGGT1, UGP2, UGT2A3, UGT2B4, UGT2B7, UHRF1, ULK4, UMPS, UNC13D, UNC45A, UNC50, UNC5CL, UNC93A, UNC93B1, UNK, UPF1, UPP1, UQCC1, UQCC2, UQCC3,
UQCC4, UQCC5, UQCC6, UQCR11, UQCRB, UQCRC1, UQCRC2, UQCRH, UQCRQ, URGCP, URGCP-MRPS24, URM1, UROC1, UROD, USE1, USF1, USO1, USP1, USP10, USP14, USP15, USP18, USP28, USP3, USP30,
USP32, USP34, USP35, USP36, USP37, USP38, USP39, USP4, USP40, USP42, USP45, USP48, USP5, USP53, USP7, USP8, USPL1, UTP11, UTP14A, UTP14C, UTP15, UTP18, UTP20, UTP23, UTP25,
UTP3, UTP4, UVSSA, VAC14, VAMP1, VAMP4, VAMP5, VAMP8, VASP, VAT1, VAV2, VAX2, VCF1, VCL, VCPIP1, VDAC1, VDAC2, VEGFA, VEZF1, VEZT, VIL1, VIPAS39, VIRMA, VMA22, VMAC,
VMO1, VMP1, VNN3P, VPS13B, VPS16, VPS25, VPS26B, VPS28, VPS29, VPS33A, VPS35, VPS35L, VPS36, VPS37C, VPS45, VPS4A, VPS4B, VPS50, VPS54, VPS72, VPS9D1, VRK2, VRK3, VSIG10L, VSNL1,
VTA1, VTI1A, VTI1B, VTN, VTRNA1-1, VTRNA1-2, VTRNA1-3, WAPL, WASF2, WASH2P, WASHC5, WASL, WBP1, WBP11, WBP1L, WBP2, WBP4, WDCP, WDFY1, WDPCP, WDR11, WDR12, WDR24, WDR26, WDR27,
WDR31, WDR33, WDR35, WDR36, WDR4, WDR41, WDR43, WDR45B, WDR48, WDR5, WDR53, WDR55, WDR59, WDR5B, WDR6, WDR74, WDR75, WDR81, WDR83OS, WDR89, WDR90, WDSUB1, WEE1, WIPI1, WNK1,
WNK4, WRAP53, WRNIP1, WSB1, WTAP, WWC2, WWC2-AS2, WWOX, WWP1, WWP2, WWTR1-AS1, XBP1, XKR9, XPO1, XPO5, XRCC4, XRCC5, XRCC6, XRN1, XRN2, XTBD1, XXYLT1, XYLB, YAP1, YARS1,
YARS2, YBEY, YBX1, YBX3, YDJC, YEATS4, YIPF2, YIPF3, YIPF4, YJU2, YME1L1, YOD1, YPEL2, YPEL5, YTHDC1, YTHDF1, YTHDF2, YTHDF3, YWHAB, YWHAE, YWHAG, YWHAQ, YY1AP1, ZACN, ZBED11,
ZBED4, ZBED8L, ZBTB10, ZBTB11, ZBTB2, ZBTB21, ZBTB35, ZBTB37, ZBTB4, ZBTB40, ZBTB41, ZBTB45, ZBTB6, ZBTB7B, ZC2HC1A, ZC3H10, ZC3H12D, ZC3H13, ZC3H14, ZC3H15, ZC3H3, ZC3H4, ZC3H6, ZC3H7A, ZC3H8,
ZCCHC10, ZCCHC3, ZCCHC4, ZCCHC7, ZCCHC8, ZCCHC9, ZCWPW1, ZDHHC12, ZDHHC14, ZDHHC16, ZDHHC17, ZDHHC4, ZDHHC5, ZDHHC6, ZDHHC7, ZFAND2B, ZFAND3, ZFAND5, ZFAND6, ZFAS1, ZFC3H1, ZFHX2, ZFP36, ZFP36L1, ZFP36L2,
ZFP37, ZFP64, ZFP91, ZFP91-CNTF, ZFPM1, ZFR, ZFYVE1, ZFYVE16, ZFYVE19, ZFYVE27, ZGPAT, ZGRF1, ZHX2, ZIM2, ZKSCAN2, ZKSCAN3, ZKSCAN4, ZKSCAN5, ZKSCAN8, ZMAT2, ZMAT3, ZMIZ1, ZMPSTE24, ZMYND12, ZMYND8,
ZNF101, ZNF121, ZNF133, ZNF142, ZNF143, ZNF146, ZNF148, ZNF165, ZNF174, ZNF180, ZNF184, ZNF189, ZNF2, ZNF205, ZNF207, ZNF213, ZNF219, ZNF224, ZNF225, ZNF226, ZNF23, ZNF235, ZNF248, ZNF25, ZNF250,
ZNF251, ZNF252P, ZNF252P-AS1, ZNF260, ZNF263, ZNF268, ZNF271P, ZNF274, ZNF276, ZNF280A, ZNF284, ZNF292, ZNF3, ZNF300, ZNF335, ZNF337, ZNF33A, ZNF33B, ZNF34, ZNF341, ZNF343, ZNF346, ZNF350, ZNF362, ZNF367,
ZNF384, ZNF391, ZNF394, ZNF398, ZNF408, ZNF410, ZNF414, ZNF425, ZNF426, ZNF428, ZNF436, ZNF436-AS1, ZNF441, ZNF442, ZNF443, ZNF444, ZNF446, ZNF451, ZNF460, ZNF461, ZNF473, ZNF48, ZNF487, ZNF490, ZNF497,
ZNF503, ZNF503-AS2, ZNF512, ZNF512B, ZNF513, ZNF516, ZNF518A, ZNF524, ZNF526, ZNF527, ZNF546, ZNF551, ZNF552, ZNF554, ZNF556, ZNF561, ZNF563, ZNF564, ZNF565, ZNF566, ZNF569, ZNF570, ZNF573, ZNF576, ZNF579,
ZNF580, ZNF581, ZNF584, ZNF585A, ZNF587, ZNF598, ZNF606, ZNF613, ZNF620, ZNF622, ZNF625, ZNF625-ZNF20, ZNF627, ZNF628, ZNF629, ZNF638, ZNF639, ZNF644, ZNF646, ZNF653, ZNF655, ZNF668, ZNF669, ZNF670, ZNF670-ZNF695,
ZNF675, ZNF687, ZNF688, ZNF689, ZNF69, ZNF691, ZNF695, ZNF696, ZNF7, ZNF700, ZNF710, ZNF740, ZNF747, ZNF749, ZNF750, ZNF76, ZNF764, ZNF767P, ZNF768, ZNF77, ZNF770, ZNF771, ZNF775, ZNF776, ZNF778,
ZNF780A, ZNF780B, ZNF781, ZNF786, ZNF789, ZNF79, ZNF791, ZNF799, ZNF8, ZNF827, ZNF839, ZNF843, ZNF846, ZNF862, ZNF878, ZNF92, ZNFX1, ZNHIT1, ZNHIT2, ZNHIT3, ZNHIT6, ZNRD2, ZNRF1, ZNRF2, ZNRF3,
ZRANB2, ZRANB3, ZSCAN12, ZSCAN16, ZSCAN22, ZSCAN25, ZSCAN29, ZSCAN30, ZSCAN31, ZSCAN32, ZSCAN9, ZSWIM1, ZSWIM3, ZSWIM7, ZSWIM8, ZUP1, ZWILCH, ZXDC, ZZEF1

Link: http://www.ncbi.nlm.nih.gov/gene/8930
